Osteoarthritis, Knee
Homo sapiens, Harmonizome dataset HuGE Navigator Gene-Phenotype Associations

Set type: phenotype
Association: gene-phenotype associations by automated GWAS curation
Measurement: genetic association by text-mining

Genes (108):
- PITX1 (paired like homeodomain 1)
- DUS4L (dihydrouridine synthase 4 like)
- AGER (advanced glycosylation end-product specific receptor)
- AR (androgen receptor)
- LIN7C (lin-7 cell polarity scaffold C)
- DIO3 (iodothyronine deiodinase 3)
- ASPN (asporin)
- FRZB (frizzled related protein)
- LEP (leptin)
- IL10 (interleukin 10)
- BAG6 (BAG cochaperone 6)
- TNFAIP6 (TNF alpha induced protein 6)
- IL6 (interleukin 6)
- TRPV1 (transient receptor potential cation channel subfamily V member 1)
- CLEC3B (C-type lectin domain family 3 member B)
- MCF2L (MCF.2 cell line derived transforming sequence like)
- NFKB1 (nuclear factor kappa B subunit 1)
- BDKRB2 (bradykinin receptor B2)
- MMP1 (matrix metallopeptidase 1)
- NME8 (NME/NM23 family member 8)
- COG5 (component of oligomeric golgi complex 5)
- TLR9 (toll like receptor 9)
- TNFRSF1B (TNF receptor superfamily member 1B)
- EPAS1 (endothelial PAS domain protein 1)
- SP7 (Sp7 transcription factor)
- IL1A (interleukin 1 alpha)
- CYBA (cytochrome b-245 alpha chain)
- TNFRSF11B (TNF receptor superfamily member 11b)
- TLR7 (toll like receptor 7)
- IL1R1 (interleukin 1 receptor type 1)
- ESR1 (estrogen receptor 1)
- PAPSS2 (3'-phosphoadenosine 5'-phosphosulfate synthase 2)
- WNT1 (Wnt family member 1)
- LEPR (leptin receptor)
- LRP5 (LDL receptor related protein 5)
- MEFV (MEFV innate immunity regulator, pyrin)
- FTO (FTO alpha-ketoglutarate dependent dioxygenase)
- HPBP
- SLC26A2 (solute carrier family 26 member 2)
- MMP9 (matrix metallopeptidase 9)
- SREBF2 (sterol regulatory element binding transcription factor 2)
- BCL9 (BCL9 transcription coactivator)
- CILP (cartilage intermediate layer protein)
- TLR3 (toll like receptor 3)
- MMP2 (matrix metallopeptidase 2)
- SOST (sclerostin)
- ADAMTS14 (ADAM metallopeptidase with thrombospondin type 1 motif 14)
- WNT16 (Wnt family member 16)
- HFE (homeostatic iron regulator)
- TENT5A (terminal nucleotidyltransferase 5A)
- TLR8 (toll like receptor 8)
- SFRP1 (secreted frizzled related protein 1)
- VEGFA (vascular endothelial growth factor A)
- VDR (vitamin D receptor)
- TLR4 (toll like receptor 4)
- ANP32A (acidic nuclear phosphoprotein 32 family member A)
- TNFRSF1A (TNF receptor superfamily member 1A)
- ADAM12 (ADAM metallopeptidase domain 12)
- SMAD3 (SMAD family member 3)
- BCAP29 (B cell receptor associated protein 29)
- COL11A1 (collagen type XI alpha 1 chain)
- SFRP4 (secreted frizzled related protein 4)
- LRP6 (LDL receptor related protein 6)
- COL9A3 (collagen type IX alpha 3 chain)
- COL2A1 (collagen type II alpha 1 chain)
- COL6A4P1 (collagen type VI alpha 4 pseudogene 1)
- PPARG (peroxisome proliferator activated receptor gamma)
- ESR2 (estrogen receptor 2)
- TNF (tumor necrosis factor)
- DIO2 (iodothyronine deiodinase 2)
- IL18R1 (interleukin 18 receptor 1)
- MMP3 (matrix metallopeptidase 3)
- FAS (Fas cell surface death receptor)
- PTGS2 (prostaglandin-endoperoxide synthase 2)
- IL1B (interleukin 1 beta)
- GHRHR (growth hormone releasing hormone receptor)
- CALM1 (calmodulin 1)
- SERPINA3 (serpin family A member 3)
- PLA2G4A (phospholipase A2 group IVA)
- HLA-DRB1 (major histocompatibility complex, class II, DR beta 1)
- IL18 (interleukin 18)
- IL4 (interleukin 4)
- CALCA (calcitonin related polypeptide alpha)
- IL1RN (interleukin 1 receptor antagonist)
- TCF7L1 (transcription factor 7 like 1)
- PRKAR2B (protein kinase cAMP-dependent type II regulatory subunit beta)
- BTNL2 (butyrophilin like 2)
- LRCH1 (leucine rich repeats and calponin homology domain containing 1)
- LPAR1 (lysophosphatidic acid receptor 1)
- GPR22 (G protein-coupled receptor 22)
- CD36 (CD36 molecule (CD36 blood group))
- NCOR2 (nuclear receptor corepressor 2)
- HLA-DQB1 (major histocompatibility complex, class II, DQ beta 1)
- MMP13 (matrix metallopeptidase 13)
- RHOB (ras homolog family member B)
- WNT10A (Wnt family member 10A)
- PCSK6 (proprotein convertase subtilisin/kexin type 6)
- TLR2 (toll like receptor 2)
- COMP (cartilage oligomeric matrix protein)
- KL (klotho)
- ICAM1 (intercellular adhesion molecule 1)
- CCL2 (C-C motif chemokine ligand 2)
- GDF5 (growth differentiation factor 5)
- ACE (angiotensin I converting enzyme)
- BMP2 (bone morphogenetic protein 2)
- FASLG (Fas ligand)
- FZD5 (frizzled class receptor 5)
- DVL2 (dishevelled segment polarity protein 2)
